Gene set: Increased Cellular Sensitivity To Oxidative Stress MP:0008412
Species: Mus musculus
Database: Enrichr library MGI Mammalian Phenotype Level 4 2024
Set type: genes associated with a phenotype
Resource: http://www.informatics.jax.org/

Genes (20):
- Gpx7 (glutathione peroxidase 7)
- Ung (uracil DNA glycosylase)
- Hspa1b (heat shock protein family A (Hsp70) member 1B)
- Rgn (regucalcin)
- Prdx2 (peroxiredoxin 2)
- REG1A
- Apex1 (apurinic/apyrimidinic endonuclease 1)
- Ercc1 (excision repair cross-complementing rodent repair deficiency, complementation group 1)
- Zfp36 (zinc finger protein 36)
- Wrn (Werner syndrome RecQ like helicase)
- Clp1 (CLP1, cleavage and polyadenylation factor I subunit)
- Ahsp (alpha hemoglobin stabilizing protein)
- Ccs (copper chaperone for superoxide dismutase)
- Tbc1d24 (TBC1 domain family, member 24)
- Prdx1 (peroxiredoxin 1)
- Pafah2 (platelet-activating factor acetylhydrolase 2)
- Cth (cystathionine gamma lyase)
- Mtfr1 (mitochondrial fission regulator 1)
- Gpx1 (glutathione peroxidase 1)
- Glrx (glutaredoxin)
